MGAT2 (Homo sapiens): relations recorded in MSigDB transcription factor motif sets

MGAT2 has its expression controlled by E2F1; ELK1; GTF3A; IRF1; SP1; XBP1; ZEB1.